microRNA set: GO0005041 low density lipoprotein receptor activity
Species: Homo sapiens
Database: miEAA, miRWalk GO mature

microRNAs (26):
hsa-let-7b-5p, hsa-miR-124-3p, hsa-miR-128-3p, hsa-miR-130a-3p, hsa-miR-130b-3p, hsa-miR-149-5p, hsa-miR-155-5p, hsa-miR-19b-3p, hsa-miR-21-5p, hsa-miR-221-3p, hsa-miR-222-3p, hsa-miR-26a-5p, hsa-miR-26b-3p, hsa-miR-26b-5p, hsa-miR-29b-3p, hsa-miR-30a-5p, hsa-miR-335-5p, hsa-miR-615-3p, hsa-miR-628-3p, hsa-miR-7-5p, hsa-miR-744-5p, hsa-miR-92a-3p, hsa-miR-92b-3p, hsa-miR-93-5p, hsa-miR-940,
hsa-miR-98-5p
